Organism: Drosophila melanogaster
Source: FlyBase phenotype annotations (phenotypic class, or the anatomical structure affected)

Genes whose perturbation gives this phenotype (1):
- mud (mushroom body defect): mud<2> PMID:8313986

Phenotype: abdominal 5 neuroblast NB3-5
Any neuroblast NB3-5 (FBbt:00001375) that is part of some abdominal segment 5 (FBbt:00000026).
Identifier: FBbt:00003601
Synonyms: A5 neuroblast 9; A5 neuroblast NB3-5; abdominal 5 dorso-lateral neuroblast; abdominal 5 neuroblast 9; abdominal 5 neuroblast NB3-5; neuroblast 9 of abdominal segment 5
Parent terms: is a abdominal neuroblast NB3-5; is a anterior abdominal neuroblast; part of abdominal segment 5
